Organism: Homo sapiens
Source: Enrichr library DisGeNET
Set type: genes associated with a disease
Resource: https://www.disgenet.org

Genes (35):
TNXB MAP3K7 NOG GPC6 PITX1 SMC1A SMARCE1 SMARCB1 KMT2A ROR2 FZD2 ORC1 RNU4ATAC SMC3 CHST3 ARID2 ARID1A KLHL7 SETD5 CDC6 ASXL1 ARID1B SOX11 SMARCA4 CANT1
NXN B3GALT6 XYLT1 FLNA FLNB SHOX HDAC8 RAD21 GDF5 NIPBL

Gene list: Dislocation of elbow joint
